Organism: Macaca mulatta
Source: Gene Ontology annotations
Aspect: cellular component
Evidence codes: IBA biological aspect of ancestor; IEA electronic annotation

Genes annotated directly (8):
- CCNK (cyclin K): part of, IBA
- CCNT1 (cyclin T1): part of, IBA; IEA
- CCNT2 (cyclin T2): part of, IEA; IBA
- CDK12 (cyclin dependent kinase 12): part of, IBA
- CDK13 (cyclin dependent kinase 13): part of, IBA
- CDK9 (cyclin dependent kinase 9): part of, IEA
- RB1 (RB transcriptional corepressor 1): colocalizes with, IEA
- SNW1 (SNW domain containing 1): colocalizes with, IEA

GO term: cyclin/CDK positive transcription elongation factor complex
A transcription elongation factor complex that facilitates the transition from abortive to productive elongation by phosphorylating the CTD domain of the large subunit of DNA-directed RNA polymerase II, holoenzyme. Contains a cyclin and a cyclin-dependent protein kinase catalytic subunit.
Identifier: GO:0008024
Parent terms: is a transcription elongation factor complex; is a nuclear cyclin-dependent protein kinase holoenzyme complex; is a carboxy-terminal domain protein kinase complex
Child terms with annotated genes: P-TEFb complex (2)
